Organism: Homo sapiens
Source: Enrichr library Rummagene signatures
Set type: gene sets mined from supplementary tables of open-access papers
Resource: https://rummagene.com/

Labelled up (1186):
PNKD, ADAMTS6, PARK7, NTAQ1, VPS36, SELENOO, TARS2, SMS, RMDN1, PGAP1, CLPTM1L, HNRNPA0, ETS1, FAU, EMD, SNAPC1, SLC25A43, SCMH1, ARRDC3, CSNK1A1, ZNF579, PROS1, NIPAL1, BCL3, TTLL12,
ATP5PO, TMCO1, MED4, ARPC1A, CDC37, PSMB2, SELENOS, YWHAE, NPHP1, FLVCR2, COPS6, SLC16A2, GNL3L, PLCD3, UPF3B, PDCD5, BLTP1, VPS41, GEMIN5, TIGD2, MEX3A, BZW2, SFXN2, LARP1, ELOVL6,
TXNDC17, FOXRED1, GLUD2, FBXO42, SRC, COTL1, CHST10, LRPAP1, SUSD1, ZNF263, RGS5, SLC66A3, FCF1, BEND6, HDAC2, QRSL1, RPS23, TTC33, KIF3C, MCRIP1, ELF1, HMGB1, TNFRSF10B, UQCRB, TCF7L1,
CERT1, PSMB5, HNRNPM, ADA, CC2D1A, SPG7, ACSL1, PSMB1, UBA5, SEL1L, PDCD11, FAM86B2, FAM234A, RHBDD2, JRKL, COX7A2L, TBL1XR1, NDUFV1, SMARCAL1, UBE2K, TEDC2, RABL2A, TRAPPC12, MBNL1, RBM15B,
TBCC, APBB1, STARD3NL, CIITA, MSH2, ARHGEF11, TMEM14C, MAGED2, TMEM14B, EIF2S3B, NCAPD2, CALCOCO2, FNTA, SLC7A5, EEF1A1, SOX9, EMC10, TRIM69, LAMTOR3, MMGT1, ZNF407, OCIAD2, ROMO1, TMTC3, DDX11L8,
DET1, LETMD1, CHD2, BAIAP2L1, CNOT9, GDI2, DENND11, EXT1, MSLN, YIPF3, TMBIM1, UBE2A, RAD21, OSBPL3, PPM1A, RHBDL2, DNAJB4, TMEM150A, ACTR1B, HSPBAP1, SKA3, RFC1, PTBP3, PMM2, ATP6V1D,
SLC35D2, NDUFB2, RPS26, CCT8, LYST, RNF185, RPA1, CD40, ARHGAP5, ITPK1, GKAP1, DKK3, HSCB, USP33, IL17RD, NDUFB4, CHD6, TMEM170A, HAT1, MTSS2, PGM1, ARIH1, PMM1, ACER3, PSTK,
COX10, HDAC7, THBD, HACL1, GCC1, PHF23, MRFAP1, UBE2Q2, PPP2R3A, NGLY1, SMYD2, RPL9, KAT6A, DEAF1, RNASEH2C, BAZ1B, ENSA, OSER1, CDC42EP1, FER, SEC22A, OCIAD1, RAN, NCOA4, CCDC80,
GABBR2, IGF2BP1, FOXK1, CXXC5, COPS4, DDX19A, CAAP1, TLCD2, OSTF1, ARAF, EPHA2, ZFP3, IPO7, ITFG2, PSME1, SUCLG1, CSTB, C7, RRAS, CNTROB, LRRC23, MRPL58, YARS1, DCK, TM4SF1,
MACROD1, UCK2, SEC14L2, DBI, GSPT1, EEF2KMT, DSG2, LDLRAD3, RALBP1, SLC30A5, BATF3, LSM3, AK5, CENPK, BTF3L4, PSMB3, MYL12A, SNX7, PXDN, TNPO1, UTP23, FBXO8, TRIM9, ACLY, RPS19,
RAP1GDS1, ZBTB25, RSPRY1, ECE1, SPRY4, ZC3H13, CLASP1, RTRAF, SNRNP40, RPS6KA4, MBNL2, FAM110B, PPP3R1, SMARCD1, CAMTA2, SCRIB, AVL9, XRCC6, GXYLT1, VEZF1, ATG4B, PELO, AK2, GOLGA1, ZNF322,
SLC39A10, SMIM15, FAM133B, RBM14, NECTIN2, WBP11, STARD7, CCT3, TMEM268, DUT, IMPACT, CBL, SF3B6, MRPS34, FLNC, SLC25A3, CASP4, SNW1, ERP44, PRCP, USF2, ATP6V0A2, RPL21, FBXO11, RPS3,
NIPA1, RALY, IPO5, MITD1, VDAC3, ZNF346, RIF1, SERPINA1, TBC1D8B, GUSB, MICAL3, CKAP2L, NACA, SYNJ2, COMMD7, NOC3L, SLC35E2A, SMC2, OPTN, ELOF1, EDARADD, PMVK, HNRNPH1, TMLHE, BCL7B,
PRPF19, XPO7, FBXL15, MLPH, NOS3, EGFR, ERRFI1, ZNF250, DNAJB9, NFIB, CDC123, LMNB2, NDUFS8, GBX2, FBF1, MAPK1IP1L, CASP5, SEMA3C, HMGA2, DNAJC8, ZNF655, KDELR1, SLC25A30, GCLC, SRGN,
SEPHS2, VANGL1, PTGES3, FOXF2, KPNA6, NOSIP, RWDD1, ITGB8, SLTM, ATP6V0E2, PHLDA3, CWC25, LMAN2L, SEMA3A, MBOAT7, RBM20, SAT1, CCNJ, TRIM25, ANKRD9, CEP83, SIKE1, BTG1, SEPTIN10, PDK1,
MTHFD1L, IDS, RPL15, GATAD2B, MBD2, POMP, WTAP, C8orf44-SGK3, FGF2, MTIF3, TOLLIP, DDX11, RAB39B, CCDC167, AP4B1, ACBD5, RACK1, NSFL1C, HP1BP3, CHD8, XPO1, MAP4K4, SSB, BRAF, WASHC2A,
DTX2, HMOX1, RAB21, SEC31A, UBASH3B, UBTD2, TMEM14EP, SRGAP1, ZNF551, ELOVL5, BCORL1, UTP3, HSP90AA1, STEAP2, PDS5A, PTGR3, NHLRC1, LRRIQ1, FNDC3B, ULK3, CD109, A4GALT, TCERG1, SERAC1, ATRN,
ASCC1, CHCHD4, SON, PXK, RBM3, PHF19, RFLNB, PPP2R5E, RAB27A, MTDH, MAPK9, ACAT1, DDX55, DERA, ERLEC1, FZD6, MIIP, SDC3, EPB41L5, PRPF6, TMEM164, SPPL2A, NDUFAF2, FAM217B, SP2,
SAP130, NABP1, STX7, ASXL2, PRPF38A, NEDD4L, CFAP68, SUGP2, ADPRS, NFYA, NAPEPLD, NOP10, DDX12P, TIMM8A, FEZ2, PDPR, MRFAP1L1, RPAP3, EEFSEC, MANBAL, HES1, ACTR2, GNPTAB, GATA4, SNX3,
S100PBP, PCYOX1, ALKBH2, NMI, UBAP2, PTPN2, HPS6, DRC9, CANX, DNAJC17, TPM2, ACBD3, MRPL45, HSP90AA4P, PHF6, UFC1, CD44, FLII, MOGS, TRUB2, DYNC1H1, ARL4D, ADPGK, TNFRSF10C, RAC1,
RGMB, SMYD3, FMN2, SRA1, ZDHHC9, ANKZF1, TMEM135, HELQ, ABCC2, NKAP, CST3, RPL37, DNAJB12, LIMS1, LIMD1, SOBP, SETD1B, EDRF1, IARS1, RBM38, ASF1A, REST, CHD1, TMPO, NOAZFP,
EFTUD2, AHCYL1, AURKAIP1, CPNE2, ALG10, FCHSD2, BRIX1, MT-CO3, ATPSCKMT, SNRPN, HEXA, TMEM14DP, RPS28, TLNRD1, RDX, ALKBH3, HNRNPF, TCEAL8, TAF7, MTCH1, UBIAD1, GLUD1, MCUB, THOP1, TSPAN7,
TYSND1, WDR37, ADGRL2, ANAPC11, SEPTIN9, TMSB10, BCL10, AQR, FUCA2, PITX1, BBC3, PDE3B, IFT172, GSTP1, SOWAHC, PEX13, SEC61G, PYHIN1, DDX24, H1-0, TRIM44, SPOCK1, PYGL, HDHD5, GNPDA1,
PTPN1, RBFOX2, TBC1D32, MARS1, CSNK2A1, UST, RBM14-RBM4, NCK1, LGALS1, CTSB, DRAP1, FBXO4, CBX8, OLFM1, DYRK2, MXD4, GRAMD4, LTA4H, COBLL1, PPP1R3B, DUSP23, RABGGTA, SLC2A6, CPSF2, DCP1A,
KAT7, TXLNA, MPHOSPH10, DPY30, CES2, DHRS7B, MFHAS1, C1QBP, SNURF, TNFRSF10D, TFAP4, RBM42, GPATCH11, SLC25A28, RASIP1, METTL2B, P4HA1, MIGA1, DYNC1I2, METTL26, PCDH9, SGK3, SCYL1, PTOV1, DUSP1,
ESD, FBRS, FAM161A, YWHAH, ERCC1, PLEC, EPRS1, MED20, SLC43A3, ABHD15, BCKDK, PSMC5, TPX2, USP54, CCDC18, TFPI, ELF3, TNFRSF10A, DGCR2, TUBA1A, COL6A2, RAB11FIP1, RARS2, MIPEP, PRPF18,
SPTBN1, CTDSPL2, UMAD1, NSD2, ITGA1, HSPA13, ANKIB1, GAS2L1, SLC2A1, RPS27, BRK1, MDM2, DOHH, TAF8, CRK, TBC1D24, RUVBL2, SEMA3D, SENP2, ABRAXAS2, PTBP1, SND1, GLE1, LYPLA1, FBXO22,
CRCP, TIMP3, VKORC1, TINF2, KMT2E, SEC61A1, PUS3, CDK12, ABCB9, REPIN1, ARPC5L, OTUD5, ABITRAM, KIFC3, GGH, BUD23, ENOX2, APBB1IP, DVL3, ADCY3, OGFRL1, RABL2B, ARPC3, MYL12B, FUBP3,
PET100, CPOX, FBXO5, PLGRKT, MIER1, PIGT, MAN2B2, ORAI1, SEL1L3, SGO2, YBX3, GPT2, BTRC, CEP55, RETSAT, MIX23, CUL1, OLFML2A, ESYT1, ENO1, SFT2D1, KIF2A, MYO6, PRRX2, NDUFB3,
SLC25A44, ZMAT3, SLC35A2, KLHL35, FXR1, MNDA, ZNF484, SLC1A5, RAD51C, USP36, RICTOR, MNS1, RNF24, ADAMTSL5, CYFIP2, ASH2L, XRCC1, TFCP2, SLAIN2, GARIN2, MSL2, LRP10, LAMB3, AHCTF1, EIF2S1,
SMARCE1, USP12, BAD, HAPSTR1, CYP2J2, FAM174B, HACD1, ZBTB10, SENP5, ZFAND6, VPS35L, USP9X, SEPTIN2, CFLAR, TLCD4, PDZD11, TMEM200A, CRIM1, TECPR1, SPTY2D1, PHACTR4, HM13, MT2A, TMX3, CNOT7,
LAMP1, ZNF276, CDC42EP3, ILF3, ZNF217, UBAC1, TRMT5, SUPT7L, SYNJ2BP, FAM133A, ZKSCAN2, TLN1, STRADB, CCDC142, LTN1, ZFP28, ILRUN, CCDC32, UGGT1, UBR3, GTPBP8, XPNPEP3, VMA22, EXOSC6, TOR4A,
PYGB, MRPL19, NDFIP1, RPL24, SLC37A4, PLAUR, AHI1, TGOLN2, PHF2, CMTM4, FAM86B1, ACTN4, TAF5L, KARS1, SDHAF1, PSAP, GTF2E2, FAH, ZNF609, NR3C1, GNB1, SLC38A10, KIRREL1, CNN3, CCDC71L,
ZNF319, TOX4, GRK5, FOCAD, HDLBP, PSMD5, CLTB, G0S2, ALPK1, KDM2A, UBE4A, RABL6, EIF3I, PRKCI, EFNA5, VPS35, POC1B, CPSF3, FBXL20, MED21, UAP1, NPLOC4, TSPAN3, GMFB, RAVER2,
TRMO, SLC7A11, MTA2, TYMP, APMAP, SMARCC1, MACROH2A1, FH, TAOK1, SNX2, POLR2G, SMURF2, KNOP1, PRPF8, ARMC9, MIEF2, ZNF236, PPP2R1A, RPS16, SEPTIN11, TDRD7, FAM8A1, NDUFAB1, FAM3A, POLM,
ATP5MC2, LIX1L, OSBPL11, MED1, VDAC1, NUFIP1, MMADHC, HILPDA, ATF4, PPIA, ZNF639, RNF10, ATP6V1F, PON2, METTL2A, GPR153, RASSF3, DNAL4, SF3B4, HMGN1, MZT2A, UBE2I, BASP1, LITAF, JDP2,
ETFB, COX5A, ZBED4, CFL1, S100A16, ABLIM3, MZT2B, DTNBP1, RRAGC, NLRP2, CCDC47, LAGE3, CPT1A, NSF, CUL4A, SH3BGRL3, MCL1, KLHL2, MAP2K4, GIN1, ADAMTS1, AHNAK2, CSNK2A3, EIF2A, DSCC1,
RTN3, DCDC2, TMCC3, PLS3, ZBTB39, KIN, LRP6, HPS4, G6PD, PIK3CB, MARVELD1, GLO1, SENP7, OAS1, AKT3, EIF2B4, CBX5, MAVS, RTTN, LGALS8, LARP4, NEK7, NSRP1, EIF2AK1, SPATA2,
PSMB6, CHD9, HSPA4, MYNN, NPC1, EXOC5, VAPB, TATDN2, HNRNPU, TRMT13, PPP2R1B, SQLE, RPS26P11, CKB, VPS28, RPS8, PIGM, RAD18, DLGAP4, SRSF6, TMEM263, H2AZ1, ZNF25, SARDH, ALG10B,
FBXL5, MAN1A1, EEF1A1P5, EIF2S3, SNX4, PFDN4, NLRP7, NR2F2, GCNT2, PIH1D1, PTPN21, CAST, TMEM245, SNX27, KCNG1, CPEB4, RFXAP, UPF2, TMEM9B, AGPAT3, ANO6, YIPF1, USO1, TLK1, PTPRK,
ECI2, TUT7, RUNX2, HEATR6, HHEX, ZBTB6, ZNF268, WDR89, AGPAT5, PHF10, CCDC50, SLC35E2B, CNKSR3, PPP1R7, MDH2, ITGA5, NAB2, CNBP, PRDM1, PHRF1, PPM1D, VHL, ANKRD17, TBPL1, ARPC2,
KLF16, CDC50A, SCRN1, ETV1, RPL27, URI1, NCOA6, CABLES2, DNAJC19, BCAR3, HSPBP1, METTL9, KLF7, CYLD, TNFRSF1B, SDHAF2, IFIT2, ST8SIA6, MT1X, RCN1, PCBD1, EIF1B, RAPGEF2, ZNF281, MTF1,
YKT6, SLC25A22, SAR1A, UTRN, API5, PRP4K, MRPL34, EPS15, PPM1B, INVS, CRTC3, EIF3B, TMEM248, TJAP1, SEC61B, S1PR3, CKS2, AAGAB, PPIF, TBK1, DESI2, GTF2A1, QSER1, SLC35F2, CAPZA2,
NEDD1, VRK3, MANEAL, RBMS1, TEX2, CYP20A1, MDH1, SIX4, BCL7C, EGR1, DPYSL3, PRELID3B, CNIH1, B9D2, ATP5F1B, FUT8, WDR53, UXS1, INO80, PUM1, TPCN1, NIT2, TMEM221, RANBP9, TUT4,
MRPL18, SCFD2, ANKRD11, PPP3CA, MRPL10, TBC1D2, GPR39, TMEM205, LNPEP, PPP2R5C, ABCD1, EIF2AK2, HMGCR, CREG1, LZTR1, MFSD8, SASH1, PGRMC1, BABAM2, PIBF1, AHSA1, CLTA, STOM, MRPL15, SRPRA,
MCFD2, SLC38A1, MTARC2, RNF34, SPPL3, RPP25, INSYN2B, ARHGEF9, FAM20C, WHAMM, UBXN2B, ALAS1, RPL31, PTGIR, ANKRA2, UQCC3, MFF, RER1, WASHC2C, OSGIN1, DCUN1D5, MRPL1, CDC42EP4, PVR, SORT1,
NEK9, TMEM138, MYL9, MAU2, DNAJC7, TEPSIN, SKP1, BCL2L12, NAA20, MEIS2, MSANTD4, GPAT4, WASF3, PRKRA, GCLM, RNF213, SLC49A4, GPX1, TIMP1, NR1D2, USP34, MRPS9, RPL30, RNF170, MAX,
NDUFA9, ME1, SNX16, PID1, NUDT1, ZDHHC3, EIF3M, ACTR5, IWS1, EIF4H, PLEKHA3

Set: PMC10235775-Table 3.xlsx-up-SYMBOL
Study: PMC10235775
